# HES2 (hes family bHLH transcription factor 2)

Organism: Homo sapiens
Source: ChIP-Atlas target genes
Method: ChIP-seq peaks within 1 kb of the transcription start site, averaged over public experiments; at most 1,000 genes are listed

Genes ranked by mean peak score (385):
FGL1, GFOD1, TRIB1, SLC45A4, TM4SF20, VNN3P, DTNA, PIWIL2, ZCWPW2, AZI2, EFR3A, ARHGAP24, MCTP1, SLPI, SNX16, ABCG1, TRIB3, MTRNR2L8, EIF5A2, MREG, ANKRD1, PHLDB2, OPN3, CHML, HAVCR1,
RFFL, KPNA7, NFKBIA, GZF1, SRI, FGA, HAL, AGTRAP, RCL1, TANK, IL6R, FAM107B, SNX27, MTRNR2L2, MTHFD2L, ISG20, TBL1X, NEDD4, PTP4A1, STAT6, FBXL18, PRR13, AKR1C3, HGD, C18orf63,
ACOX2, LCN2, RNF145, CXCL2, CLGN, CYP3A43, AKR1C2, PI3, PEAK1, HMG20A, ZBTB20, DDIT4, SHANK2, ALPK1, DIO2, GBE1, FGD4, NDRG1, NDUFS4, RSU1, UGT2B10, MIDEAS, ITPRIP, PTGS2, DRAM1,
S100A12, LOC643802, ADGRF4, PDE4D, HNRNPH1, TM4SF4, SNX12, CUEDC1, AKR1C1, PTPN12, DAGLB, ZFAND5, UBB, NFE2L2, UGT2B7, GSDMC, SLC7A6, ATF3, PFN1, OSMR, COLEC11, CIDEC, SLC2A14, LONRF3, STK40,
USP3, ALOX5AP, PCBP1, LGALSL, CLCF1, PLD1, UGT2B28, CHAC1, AXL, OLAH, IL1RAP, RPRD2, PPARG, NNMT, SOAT1, DHRS3, DBI, C2orf76, BEST1, RGPD2, RGPD1, TMEM9, SEPHS2, SLC51B, CFAP418,
SLC3A2, SLC7A11, FAM111A, PRR5L, SMAD3, MEIS1, TANC2, AKR1C4, SRGN, TMCC1, SLC25A28, MBNL1, C1S, PRG4, KDM3A, C1RL, SLC17A5, SNRPN, TIGD2, ALG10, CXCL8, DMAC2, ETF1, SH3KBP1, MRC2,
CYP24A1, NFX1, RAPGEF1, SERPINE1, CIPC, RPL6, PTPN11, TGIF1, TRPC4AP, CRLS1, C3, LZTFL1, GARS1, BDNF, SH3BP4, UGT2B11, ELOVL3, SPRED2, PRRC2B, DHRS9, ZBTB7A, CUL2, ANK3, PLEKHG2, RIN2,
PCGF5, RASSF9, RHOBTB2, KLHL4, EFNA1, RNF149, DDX60L, SIAH1, ETFDH, C4orf46, PDAP1, BUD31, NFILZ, SAA1, RARB, COQ8B, FAM219B, ERI1, UBAP1, DLGAP1, PALMD, ZBTB38, RUSC2, HNMT, ANKRD40,
SPRY4, WDR74, HBP1, ABCC3, SYNPO, JADE1, ETV6, ZNF641, TEX2, ASNSD1, ASDURF, DUSP6, BFSP1, GPAT3, ABHD16A, HNRNPF, TXNDC12, BTF3L4, INPP4B, IRF2, DDIT3, PPP6R1, OGT, ZC3H12C, IDH1,
KANSL1, HIPK3, SGPP1, RPL24, HDAC5, VGLL4, APOH, FMN1, ADAR, RAB37, CIART, AKR1B10, HHIPL2, IL18, RPL26, FTL, TMSB4X, RDH11, TXNDC11, SLC23A1, LMO4, SLC38A1, SYBU, NR3C1, HDAC7,
LTBR, UGT1A7, MAST4, BMPR1B, ALDH3A1, ZNF766, SACK1A, SLC22A4, MFAP4, HSD17B11, H4C15, H4C14, POLG, ALG10B, RBM45, NCOA7, TTI2, STAT3, NMI, ISL2, HRH1, SKIL, SPECC1, GNAL, PLCE1,
HSPA9, FUT5, SLC7A7, MLLT11, CDC42SE1, C1orf226, HERPUD2, KRT8, TTC7A, TCF3, ZNF623, ALDH3B1, NFIB, ACOT7, SCARB1, ACSL1, RPAP1, AVPI1, MTRNR2L9, MRPS15, FLOT1, WDPCP, NAB2, MYO10, MDH1,
EEF1AKMT4-ECE2, EEF1AKMT4, ALG3, SPRY3, CAPN2, KMT2A, H4C4, YBX3, SNX24, AHCYL1, SLTM, RARA, SENP7, TGFBR2, ANXA1, COTL1, MKRN2, PYCR1, PLIN1, SFTPD, SEC16B, ITGB2, TRPM7, CAMK2G, GRB10,
JPH2, CD55, KLF5, GSN, EIF4A1, CSGALNACT1, CPVL, CSTF1, AURKA, TNFRSF1A, RHOH, DDC, SIPA1L1, SCNN1A, RCAN1, KCNK1, PAFAH2, TMEM101, CFLAR, ADRM1, SPAG9, IFNGR1, ABCF2, RAB39B, TOMM5,
SLFN12, FAM227B, DTWD1, ATP5MC2, RBP4, UTP3, USP43, NUP35, ESCO1, EID1, CAV1, TXNDC9, GLIPR1, ABLIM1, MNT, MDP1, COX20, CCDC97, SIRT4, SLCO1B3, ELP3, SEC62, PARP4, PPP1R15B, IARS1,
BHLHE40, CLCN4, ATF6, SPIN1, SLC9B1, SLC40A1, NIPA1, RCN1, AATF, NEUROG3
